central zone of the optic tectum
Danio rerio, Alliance of Genome Resources curated wild-type expression

Identifier: ZFA:0000327
Parent terms: is a anatomical entity; is a multi-tissue structure; part of optic tectum
Aspect: zebrafish anatomy

Genes expressed here (1):
- mir34a (microRNA 34a): (Adult, RNA in situ) PMID:17711588
